GO term: pICln-Sm protein complex
Species: Arabidopsis thaliana
Database: Gene Ontology annotations
Description: A protein complex that contains pICln (CLNS1A) and several Sm proteins, including SmD1, SmD2, SmE, SmF, and SmG.
Identifier: GO:0034715
Synonyms: 6S pICln complex
Parent terms: is a Sm-like protein family complex; part of cytoplasm
Aspect: cellular component
Evidence codes: IBA biological aspect of ancestor; IEA electronic annotation

Genes annotated directly (1):
- AT5G62290 (nucleotide-sensitive chloride conductance regulator (ICln) family protein): part of, IEA; IBA

Genes annotated directly: part of, IBA (6):
- AT3G62840 (Small nuclear ribonucleoprotein family protein)
- AT3G07590 (Small nuclear ribonucleoprotein family protein)
- AT4G02840 (Small nuclear ribonucleoprotein family protein)
- AT2G18740 (Small nuclear ribonucleoprotein family protein)
- RUXF (small nuclear ribonucleoprotein F)
- AT2G47640 (Small nuclear ribonucleoprotein family protein)
